Organism: Rattus norvegicus
Source: Gene Ontology annotations
Aspect: biological process
Evidence codes: IEA electronic annotation; ISO sequence orthology

Genes annotated directly (2):
- Epdr1 (ependymin related 1): involved in, IEA; ISO
- Qki (QKI, KH domain containing RNA binding): involved in, ISO

GO term: myofibroblast contraction
The actin filament-based process in which cytoplasmic actin filaments slide past one another resulting in contraction of a myofibroblast.
Identifier: GO:1990764
Synonyms: MF contraction; MFB contraction
Parent terms: is a actin-mediated cell contraction
